Gene list: TIAM1
Species: Homo sapiens
Database: Harmonizome dataset Pathway Commons Protein-Protein Interactions
Description: T-cell lymphoma invasion and metastasis 1.  (NCBI Entrez Gene Database, 7074)
Link: http://www.ncbi.nlm.nih.gov/gene/7074
Set type: interacting protein
Association: protein-protein associations from low-throughput or high-throughput protein-protein interaction data
Measurement: association by data aggregation

Genes (340):
ABCA1, ABLIM1, ACP3, ADCY8, ADRA1B, AFDN, AGA, AHSG, AKT1S1, ALB, AMPD3, ANK1, ANK3, AP1M1, AP4E1, APOA1, APOA2, APOA4, APOC1, APOC2, APOC3, APOE, APOL1, ARAF, ATM,
ATP2A2, BAD, BAIAP2, BAZ1B, BBC3, BCAR1, BRAF, BTRC, C1QBP, C3, C4A, CABLES1, CACNA1I, CACNA2D2, CAMK2G, CAMTA1, CANX, CAPNS1, CASK, CD44, CDC42, CDC45, CDCP1, CDH1, CDK18,
CEP250, CEP44, CFB, CFD, CFH, CFTR, CGN, CHKB, CHMP4C, CKAP2, CLASP1, CLASP2, CLCA1, CLCA2, CLINT1, CLTCL1, CLU, CNOT1, CNTNAP4, CRB1, CROT, CRTC1, CSNK1A1, CSNK1E, CST3,
CTR9, DCAF7, DCC, DCD, DDB1, DENND4A, DERL1, DGKG, DICER1, DMD, E2F1, EFNB1, EFNB2, EFNB3, EIF4E2, ELOB, EPHA2, EPHB1, EPHB2, EPHB3, EPHB4, EPHB6, ETF1, EXO1, EXOC6,
F2, F2RL2, F7, FAM53C, FGA, FN1, FOXO3, FYN, GABBR1, GARIN5B, GCN1, GDF10, GFAP, GJC2, GNA11, GRAP2, GRIN1, GRIN2B, GRN, GSN, GTPBP3, HAX1, HBA2, HBB, HCLS1,
HDAC4, HDAC7, HP, HPX, HRAS, HSPA1B, HSPA7, HSPA8, HSPA9, HSPB1, IGDCC4, IGHA1, IGHG1, IGHM, IGKC, IGLC1, IRS2, ITGA2, ITGB5, ITIH1, JARID2, KCNMA1, KIAA0232, KIF1B, KIF1C,
KIF23, KIF5B, KLC1, KLC2, KLC3, KLC4, KLK3, KPNB1, KRAS, KRT1, KRT10, KRT13, KRT14, KRT16, KRT5, KRT6A, KRT6B, KRT9, KSR1, LARP1, LAT, LDB3, LIMA1, LIN7C, LMO7,
LSR, LYN, MAP3K2, MAPK8IP1, MAPK8IP2, MARK2, MARK3, MAST2, MAST3, MIA2, MTREX, MYC, MYL4, MYLK3, NADK, NCOA3, NLRC4, NME1, NPHS1, NRAS, NSD2, NTF3, NTRK3, OBSL1, OR2T6,
OR3A2, OR5H6, OR8D2, OSBPL3, PAK4, PALB2, PAPPA, PARD3, PARD6A, PCDH1, PCED1B, PCMT1, PDE4B, PDZD11, PDZRN4, PEG3, PF4V1, PFKFB2, PHC3, PIK3CB, PIK3R1, PKP2, PLA2G4F, PLAG1, PLG,
PNMA1, PPBP, PPP1R9B, PRKCA, PRKCB, PRKCD, PRKCE, PRKCG, PRKCI, PRKCZ, PRKDC, PRSS1, PRSS3, PRSS3P2, PSAP, PTPN14, QTRT2, RAB11FIP1, RAB11FIP2, RABEP1, RAC1, RAC2, RAC3, RAF1, RANBP2,
RANBP3, RASSF8, REEP1, RESF1, RHOA, RHOB, RHOBTB1, RHOBTB2, RHOC, RHOD, RHOF, RHOG, RHOH, RHOJ, RHOQ, RHOT1, RHOT2, RHOU, RHOV, RLF, RUNX1, RYK, RYR2, SACS, SCAF1,
SCN5A, SDC1, SDC2, SDC3, SDC4, SEC61A1, SERPIND1, SERPING1, SERTAD3, SETX, SGO2, SH3BP5, SHROOM2, SLA2, SLC1A5, SLC25A13, SLC25A6, SLC9A8, SNHG32, SORBS3, SPAST, SPATA31A7, SPEF2, SQOR, SRC,
SRGAP2, ST13, TBC1D1, TBC1D19, TBC1D4, TF, TGM4, THRAP3, TJP1, TJP3, TLN2, TMOD3, TP53BP2, TPM3, TRAPPC11, TRIP11, TSC1, TSC2, TSC22D1, TTN, TTPAL, TTR, UBC, UNC79, USP8,
VAMP8, WFS1, WSB1, XPNPEP3, XPO1, YES1, YWHAB, YWHAE, YWHAG, YWHAH, YWHAQ, YWHAZ, ZFP36L2, ZNF232, ZNF292
